Gene list: PMC3788802-pone.0075406.s001.docx-2-CHEK2 CHEK2
Species: Homo sapiens
Database: Enrichr library Rummagene kinases
Study: PMC3788802
Set type: gene sets mined from supplementary tables of open-access papers
Resource: https://rummagene.com/

Genes (29):
- ATP23 (ATP23 metallopeptidase and ATP synthase assembly factor homolog)
- ATXN3 (ataxin 3)
- CETN2 (centrin 2)
- DCLRE1B (DNA cross-link repair 1B)
- DCLRE1C (DNA cross-link repair 1C)
- ERCC3 (ERCC excision repair 3, TFIIH core complex helicase subunit)
- EYA3 (EYA transcriptional coactivator and phosphatase 3)
- FANCB (FA complementation group B)
- GADD45G (growth arrest and DNA damage inducible gamma)
- LIG3 (DNA ligase 3)
- MBD4 (methyl-CpG binding domain 4, DNA glycosylase)
- MEN1 (menin 1)
- MLH1 (mutL homolog 1)
- MRE11 (MRE11 double strand break repair nuclease)
- MTOR (mechanistic target of rapamycin kinase)
- MUTYH (mutY DNA glycosylase)
- NUDT1 (nudix hydrolase 1)
- OGG1 (8-oxoguanine DNA glycosylase)
- POLH (DNA polymerase eta)
- PRPF19 (pre-mRNA processing factor 19)
- RAD23A (RAD23 nucleotide excision repair protein A)
- RAD23B (RAD23 nucleotide excision repair protein B)
- RNF168 (ring finger protein 168)
- RRM2B (ribonucleotide reductase regulatory TP53 inducible subunit M2B)
- SLX1A (structure-specific endonuclease subunit SLX1A)
- SLX1B (structure-specific endonuclease subunit SLX1B)
- TDP1 (tyrosyl-DNA phosphodiesterase 1)
- TP73 (tumor protein p73)
- XPA (XPA, DNA damage recognition and repair factor)
